Organism: Mus musculus
Source: miEAA, GO Annotations indirect mature

microRNAs (7):
mmu-miR-129-5p, mmu-miR-686, mmu-miR-3064-5p, mmu-miR-3085-3p, mmu-miR-541-5p, mmu-let-7b-5p, mmu-miR-340-5p

microRNA set: negative regulation of cell cycle phase transition (GO:1901988)
